# SLC9A6

Organism: Homo sapiens
Source: Enrichr library BioPlex 2017
Set type: proteins that physically interact with the named protein or belong to its complex
Resource: http://bioplex.hms.harvard.edu/

Genes (29):
SLC39A8, ALDH3B1, MAN2A2, POMGNT2, COA1, LGALS8, YIPF3, CDK20, TMEM164, RELL2, PLD6, MAP1LC3B2, ALDH3A2, DNAJC30, SLC19A2, MBLAC2, FNDC4, SLC9A7, RAC3, FUT8, IFNGR1, FKRP, LGALS9, TMEM87A, SERINC1,
FGFR2, SLC22A9, TBC1D32, LGALS3
